H3K36me3 GM06990 hg19
Homo sapiens, Enrichr library ENCODE Histone Modifications 2015

Set type: genes marked by a histone modification in a cell type, from ChIP-seq
Resource: http://genome.ucsc.edu/ENCODE/downloads.html

Genes (1255):
LRRN4CL, TPI1P3, TREX1, MIR1976, HNRNPK, SNORA57, APRT, LENG9, SDCBP2, SNORD12C, SNORD105B, LOC100131096, SNORA70G, MSL3B, TBC1D10C, PSMB10, MZB1, TMOD4, SCARNA12, B2M, SNORD48, PPP1CA, PGBD3, ZNF134, LOC729799,
SLC50A1, SNORD103C, FAM193A, SNORD100, MIR4667, ZNF302, SNORA78, SNORA71C, TXK, EIF1, YDJC, RPS12, SLC43A3, MIR4737, CSNK1A1, MIR4324, UBC, GARIN5A, SNORD96A, RPL13AP6, SNORA70, RANGRF, ZBTB20-AS1, NAPRT, LOC100130581,
CHMP2A, PPP1R35, LYSMD1, PPP4C, SNORD69, FBXL6, ATF6B, AGER, RPS10, SMIM29, EIF4A2, RPL37, SLC13A3, INSIG1, CTSW, SLCO5A1, MCL1, LOC100506321, JMJD4, SNORD36A, PUSL1, MIR641, BTG1, UCP2, MIR1229,
RPS9, OVCA2, RPS27, MRPS2, HDHD3, RPL35A, FANK1, PRMT2IP, MIR602, MRPL49, CEND1, DQX1, PHB1, MIR3162, ACTG1, MIR4449, NRN1L, PPCS, LITATS1, TMED10P1, MIR4700, MLX, RPUSD1, MIR140, COX7A1,
SNORD105, SNORD12, SCARNA11, VPS18, MIR30C1, EXOSC2, CROCCP2, RHOH, PLIN2, SNORA44, SRSF2, MIR663B, MIR33A, SIPA1L1, SNORA56, MIR3130-2, UBXN1, SYNE3, SNORD82, LOC100129726, MIR4473, MIR25, AOC2, FBRSL1, MIR3687,
CCNE1, MIR636, SNORD139, SNX16, MIEN1, MLF2, SNORA17B, EIF4EBP3, ACKR4, SNORA2A, MIR4691, RGS1, MIR20A, BRD1, SNORA38, MIR570, TMEM218, SNORD91A, MIR221, MIR3064, CHML, FCER1G, TMEM177, SNORD83A, LOC100128573,
MRPL28, NDUFA7, SNORA5C, GSTP1, TIGD3, SNORD36B, MIR4730, MIR4746, SNORD4A, MIR922, TSPYL1, C22orf46P, LOC440600, SNORD29, NCK2, RPL13, SNORD74, MIR1237, GPKOW, RDH5, PREB, APOE, IL19, PSMC3, PHF1,
ITPR2, MIR4723, RMI1, RPS10-NUDT3, RPS6, SNORD2, RAD23A, MRI1, MXD4, CDC20, SNORD22, MIF, MIR34A, RPL29, PPP1R37, CSTF2T, EXOSC4, ZNF865, MIR3618, SLC2A6, SNORA55, WNK1, ARHGAP17, DDX56, NKIRAS1,
BLOC1S3, DOCK2, NOL6, IL21R, GVINP1, MIR671, MAN2C1, HSPA7, LOC100132724, MIR3130-1, SCARNA8, SNORA62, CORO1A, ABCB6, SNORA26, KAT14, TMEM179B, CDH24, MIR4292, LOC100289511, OPN1SW, IL11RA, MIR1234, LINC02210, DGCR11,
GADD45B, SNORA9, ZNF267, FAU, SNORA36A, SNORA80E, MIR1306, LOC100216546, SPATA20, SAP25, DANCR, SHKBP1, RPL19, CRELD2, SNORD35A, KIR3DX1, POGK, LOC148413, MIR4646, SNORD88C, ZNF383, UROD, DOK1, SNORD110, NDUFV1,
MIR1291, POLR3D, TRIM65, MIR642A, USF2, GJC2, MIR135A1, SYCE1L, PYGM, SNORA75, SNORD36C, SNORD56, CLDN15, DNPEP, POLD2, DPRXP4, MIR26A2, SNORD6, MIR3940, ZNHIT2, HMCES, SNORD45B, TRMT112, CDKN2AIP, RNF26,
HERPUD1, SNORA27, RPL17, HK3, TRAPPC14, RPL17-C18orf32, INPP5D, PEX16, SNORD54, SNORA1, SNHG7, ALG12, NR1H2, SNORA70D, SELENOH, VCPKMT, ZNF407, CCL22, CBX5, SNORD55, RPL10, MAF1, LAMP3, SIRT6, CDK4,
RPS19, BRICD5, MIR642B, ARMCX3, POMP, MIR1539, MIR30E, ZGPAT, MRPS26, MRPL9, HSH2D, MIR4513, PABPC4, PTP4A3, INAFM1, CCNL2, TMEM132A, PIGC, FBXW5, RING1, SNORA71E, GNL3, BANF1, TYMSOS, PA2G4P4,
PPDPF, DUSP2, SNORA16B, TUBGCP2, MIR3191, MIR4754, HPS1, PHPT1, MKNK2, TERB1, MIR4489, MGAT5, RAB3D, TUSC2, PSME3, SNORA81, SNORA12, SNORA7A, MIR4657, MIR3605, ZNF217, LPIN2, MYL12A, UBE2C, LEAP2,
C1orf74, TET3, HYPK, ZNF416, DAPK3, MIR492, SNORA6, LAPTM5, CREBZF, CPT1B, ULK3, DERL2, FAM174C, HSD17B10, MIR497, SNORD107, BACE1-AS, DMWD, LOC100132273, RPS28, SNORD78, TAF10, UBA7, LOC285456, BAX,
HNRNPA1, RPS3, GSDMB, PSMB3, MIR103A2, ZSWIM1, SSH3, MFSD6L, CFAP57, LTBP4, SNORD18C, SNORA36C, TRAF7, ADAMTS13, ZSCAN12P1, LOC100287722, SETX, CFAP141, SNORD38A, ZNF772, LRP2BP, POLR2C, ANKLE1, SHMT2, SHARPIN,
TUFM, RBM8A, LINC00294, MIR27A, SNORD31, SCARNA6, MIR103B1, BICDL3P, POLD4, SNORD75, SEPTIN1, MIR4685, KRTCAP3, ADO, MIR4726, LOC100507117, TAGAP, UFSP1, RPL28, SNORD46, WNK4, SNORD103B, MIR3190, HSF5, RPS21,
MIR328, AP5B1, B3GALT4, MIR324, SNORD73A, TAS2R4, SNORA74A, UTP14C, SNORD65, TSSC4, ARF6, C19orf33, EHMT1, MIR4659A, MRPL17, TMEM141, TYRO3P, ZMYND10, SNORD94, MIR19B1, RPS3A, SCAMP3, ITPRIPL2, RBM3, CALR,
NOP53, PLGRKT, ARHGAP35, SMUG1, MIR3658, MIR195, SACK1E, SNU13, MRGBP, PHF23, LOC728024, TIMM13, MIR3654, MRPL20, RNASEH2C, ICAM1, OS9, MIR3187, PLK3, SNORA71B, MIR142, RPA4, KIAA0930, HSP90AB1, CCDC69,
SNORA28, RPL36, MYO1G, KRT10-AS1, ESAM, PSMB4, SNORA67, SDR39U1, MIR548D1, ZMYND12, SNORD32A, LOC100132891, SH3GL1P2, MIR103B2, LOC148696, MIR612, EXOSC3, RIC8A, RPL10A, ZFP36L2, GP1BA, ZBTB39, CBX8, DNASE1L2, LOC100130705,
TMEM86B, CXorf65, C18orf32, KBTBD4, SNORD119, NBPF10, OST4, SLC35B2, TSSK4, RNF5P1, ZFYVE27, SNORA10, LOC284801, MIR106B, SYNGR2, BET1L, METTL26, TAF7, CBR1, MGC16142, LOC100288123, RPS29, MIR23A, LOC100507300, SNORA63,
EIF3F, CHPF2, POLM, MIR4517, TTYH2, MRPS11, CNTF, LAT, MIR3142, SNORA3A, SNORD80, SNORD1A, SNORA13, PPOX, DYRK1B, BTN2A1, FICD, RPL13AP5, SCARNA27, MIR4732, TRPV1, SCNM1, LINC00273, VSIG2, PSME1,
GPAA1, MMP14, ZMAT2, SNORD111B, ACOT2, MFSD11, DMPK, SNORD38B, LOC100287042, AKR1A1, GZMM, MIR17, LIAT1, PDRG1, SCAMP1, EIF3D, TSTD1, OXA1L, SNHG8, SURF6, SNORD97, SNORD44, TMEM14EP, RPS26, PRO0611,
MIR3648-1, SNORD12B, MRPL55, MIR3926-1, SNORA65, CDK9, AUP1, SNRNP25, PPAN-P2RY11, RPL26, MIRLET7F1, MIRLET7D, POPDC2, KBTBD7, FKBP11, GMPPB, FBXO22-AS1, C11orf42, SYVN1, AARS2, ZNF558, ACTB, RPS4X, PMS2CL, ZPR1,
SNORA54, DNAJB2, MIR155HG, RIN1, RPLP1, FLJ33065, MIR4298, H3-3B, SNORD23, SNHG1, ESRRA, MIR4769, DDIT4, SNORA52, SNORA11, LOC730227, NDUFS6, CFAP44, MIR1224, TRIM78P, MIF4GD, SNORD124, MIR22, EIF4A1, ADCY3,
FILIP1L, MRPL39, SECISBP2, MIR4688, GFER, SNORD47, SNORA24, TUBA4B, PAQR4, SNORA53, SNORD27, SNORD26, SPATA25, MYL6, SNORA17A, MIR4647, MSH4, MFAP4, YY2, TEX22, MIR451B, MIR1827, IFITM1, LOC115110, FBXL9P,
RPL34, BABAM1, RPL31, P2RY11, MIR3620, ADCY4, PCDHGB8P, PPP1R15A, RHOT2, ELAC2, TNFAIP2, PCBP1-AS1, ANKRD13D, SNORA59A, SNORD30, MIR1238, SNORD83B, SNORD19B, EEF1A1, MIR939, PITPNM1, MIR1282, SNORD21, DPM3, IL18R1,
MIR4712, SNORA32, RPS8, MIR144, NPR2, NT5C, RRP7A, SNORD68, TMSB4X, MIR93, ESPL1, CFAP251, FKBP8, SNORA3B, PROB1, SCARNA16, SOCS1, UQCRQ, ZBED10P, PGBD2, FBRS, DDI2, RIPK1, LOC100506046, SNORD66,
SNORA48, SNORA40, RPL5, SNORD17, HNRNPA1P10, LOC646862, DBI, MIR3614, LOC100506888, SCARNA21, CASTOR1, SNORD121B, MIR637, BTG2, SNORA61, SNORA41, SPACDR, FEM1C, GRAMD2A, SNORD19, APBA3, PSMC4, RNF181, LOC100527964, LOC641367,
ZNF579, SNORA74B, SCARNA7, RC3H1, CLHC1, RPL8, MIR4721, SNORD77, UNC119, MIR4658, HSPA5, SNORD43, DDX49, ZNF598, POLR2L, ANKRD30BL, IRF2BP1, SLC25A5-AS1, RILP, C10orf95, RSRP1, SNORD88A, CIRBP-AS1, LOC100505624, RHOV,
BCL2L2-PABPN1, MIR24-2, LOC100505815, ZNF581, OR10AD1, SNORD70, MARVELD2, MIR635, TELO2, SNORD50B, GABRR2, SCARNA9L, SNORA5B, ZNF609, SNORA5A, CYC1, HLA-E, MIR1292, TNFRSF4, CYTH2, CLP1, HYOU1, TOMM40, SNORA21, MIR222,
CDKN1B, SLC33A2, ZNF550, INTS15, DUS3L, PYCR2, RPL23, MIR320A, NUCLEOLIN, NTMT1, RCE1, NLK, MIR590, CNP, SNORD104, SNORA79, PYROXD2, MIR4420, BCKDK, GIGYF1, INE1, SNORA25, KLF2, BTBD19, SLC52A2,
SEPHS2, SNORD79, SNORA7B, MIRLET7A1, HUS1B, TAPBPL, SNORD98, DNHD1, PLEKHG4, RBM15, LMF2, NOXRED1, SAMD1, GOLGA2P5, FTSJ3, TRIM28, RACK1, HEATR1, CYB561D1, TBXT, MIR4659B, SNORA59B, MIR4426, RPS15A, P4HB,
SUMO4, MIR4680, AMDHD2, EMC10, SNORD4B, CD40, PRAG1, MIR942, NLRC5, TUBA1B, MIR19A, SNORA36B, KLHL9, GNRH1, TMEM208, PPIA, SCYL1, SNORD10, AP4M1, NEAT1, PCYT2, ZNF195, ATF4, MIR1304, EBLN2,
MIR18A, LTB4R2, SAP18, NPFF, PWARSN, ZC3H12A, MIF-AS1, SNHG29, CATSPERQ, NHERF4, LOC100133991, SNORA69, PTPRA, TMEM147, ADM5, SNORD41, ZBED6, MIR4326, MIR146A, MRPL46, SNORA23, SNORD63, PPIL6, HRAS, SNAP47,
MIR103A1, ELK1, KLHDC9, SLC38A2, CD68, RUSC1, SNHG12, MGC16275, DDAH2, SNORA11B, MIR645, GAS5, LINC00309, TMC6, ZNF511, MIR4745, SNHG9, DYNLL2, ZNF34, CCL3, SLED1, UBL4A, ZNF654, MIR3192, MYO15A,
MIR26B, RBM42, SNORA60, SNORD25, SNORD9, ZNF513, ZWINT, MIR558, RBM5-AS1, VAMP2, LMAN2, C8orf33, SNORD45A, MIR1248, ZNF439, MUL1, MIR4690, SNORA72, HTRA2, SMIM15, MARCKSL1, MIR937, PARP10, HPS6, IRF1,
FAM174B, PCBP1, NPRL2, LOC646471, PRR22, AGRP, UBB, TMED9, DECR2, ADCY10, RPS13, RPP25L, MIR1909, SNORD88B, SNORD72, ABT1, UBA52, RIPK3, NGDN, NFKBIA, THG1L, PSMB5, MRPL36, SNORD91B, FAM177B,
STUB1, SNORA71A, PURB, A1BG, MIR553, SNORA33, ATXN7L3, MIR663A, FADD, RPL35, RPS2, RPS15, MRPL53, PCGF1, MAN2A2, IKBKG, C11orf68, HNRNPU, SNORA31, TNFSF9, STOML2, GPR18, MIR877, SF3B5, SNORD52,
A1BG-AS1, SNORA16A, IRF2BP2, PCDHGC4, RPSA, GPS2, RPL6, ZNF593, LOC401320, TMEM223, RAD9A, ARHGEF25, H2AX, EEF1AKMT3, MIR769, SLC9A3-OT1, LOC100130348, SLC35A4, RPL18, SNORD51, MIR219A2, PPAN, CDK2AP2, SNORD95, RPL32,
SNORD15B, RPS14, LCMT2, FOXD2-AS1, MIR1178, MIR21, SNORD37, SRSF1, CMTM1, MIR4800, SARS2, PNN, NR2C2AP, SPHK2, GPR52, MIR4305, GFUS, EFNB3, RPLP2, MYL5, SNORD58C, SETD4, TOMM22, KPNA2, EGLN2,
CYB561D2, ESS2, EIF1AD, SNORA20, SNORD49A, SNORA4, IER5, USP21, RPS7, PACS1, PPIF, MIR4656, LOC100506469, CD37, C22orf15, MIR107, SNORD20, LOC93622, SNORD102, MIR1914, DKFZP586I1420, UBALD2, FAM131A, MIR4743, MIR23AHG,
SRSF6, SNORD86, PBX2, DXO, MIR4639, ICAM4, LOC100335030, SNORA68, FASN, BCL2L2, FDXR, SNORD81, MIR3916, LCOR, SNORD35B, BACH1, MRPS23, SLC25A5, PABPN1, CYCSP52, MIR874, MIR1249, CD320, RPS11, SNORA71D,
CEMP1, BCL2L12, SDF2L1, NBPF15, AGAP2-AS1, SNORD33, OAZ3, RIOX1, PFN1, NOP56, MIR4695, TRAK1, RPS5, ZNF189, SNORD101, MIR664A, SNORD60, SNORA18, PSMB8, MCCD1, MBD1, SNORA64, ZNF567, IRF4, SNORA66,
FEM1A, RPL3, MIR4498, SIKE1, NDUFS3, ZFP36, SRSF5, SNORD61, UCN, SNORD58A, SNORD34, TESK1, LOC388796, ZNF281, TCF20, SNORA50C, CSKMT, AKR7A2P1, RPL13A, DRAP1, ZNF500, OAS1, FN3K, AURKAP1, ZMIZ2,
LOC144438, CDK3, SNORD49B, SNORD59B, MLLT10P1, METTL1, SNORD99, NOC2L, LOC100129148, MUS81, SNORD15A, SCD, EIF1B, PSMD8, SNORA30, PPIEL, KRT19P2, SNORD24, TSSK2, SPN, RPL38, EXOSC6, DNTTIP2, PAXX, BAK1,
RPL18A, MAMDC4, GRINA, SNORD8, RPL27, DSE, REPIN1, MIR150, CDV3, KCNJ14, DENND2D, WDR97, SNORD1B, TMSB10, RPL15, LOC100288432, ADCY7, SCARNA15, IRF9, ZNF551, SNORD57, MUTYH, LAG3, PRDX5, DMAP1,
NPPA-AS1, ABHD11, RGS16, SNORD117, SNORD50A, MIR3960, RPS16, LOC100506472, MIR1322, MIR3926-2, MIR4644, TOE1, MIR4530, FSCN3, LOC100506548, LIME1, SNORA8, SNORD76, GPN2, RPL37A, NDUFA6, UBE3C, MIR1236, RPS23, MIR4706,
DYNLT4, LINC03124, APEX2, PTPRCAP, MIR4728, TARDBP, MIR92A1, MIR7-1, SNORD28, KMT2D, ITGA10, TMEM230, LOC644961, ELMO3, SNORA2C, TUBB4B, MIR4653, PSPN, LOC678655, SERINC4, MIR4273, MIR4751, HSPA8, RPS19BP1, MIR219B,
MIR3136, C2orf76, SNORD42A, GPR15, EEF2, ANP32A-IT1, LOC100133445, JMJD8, C19orf48P, SNORD138, SNORA51, YOD1, MIR2861, ELL2, ATXN7L3B, HCG26, ALDOC, TMEM134, MIR4761, ABHD16B, MIR2467, SNORD58B, MIR3944, SNORD5, COX5B,
MAB21L2, MIR5047, ALOX12, LOC284009, MIR451A
